HSD17B4
Homo sapiens, Harmonizome dataset Pathway Commons Protein-Protein Interactions

hydroxysteroid (17-beta) dehydrogenase 4. The protein encoded by this gene is a bifunctional enzyme that is involved in the peroxisomal beta-oxidation pathway for fatty acids. It also acts as a catalyst for the formation of 3-ketoacyl-CoA intermediates from both straight-chain and 2-methyl-branched-chain fatty acids. Defects in this gene that affect the peroxisomal fatty acid beta-oxidation activity are a cause of D-bifunctional protein deficiency (DBPD). An apparent pseudogene of this gene is present on chromosome 8. Multiple alternatively spliced transcript variants encoding distinct isoforms have been found for this gene. [provided by RefSeq, May 2014] (NCBI Entrez Gene Database, 3295)

Link: http://www.ncbi.nlm.nih.gov/gene/3295
Set type: interacting protein
Association: protein-protein associations from low-throughput or high-throughput protein-protein interaction data
Measurement: association by data aggregation

Genes (1676):
AAK1 ABCA1 ABCA9 ABCB1 ABCD3 ABRA ACAA1 ACACA ACACB ACADM ACADVL ACBD5 ACLY ACOT8 ACOT9 ACOX1 ACP1 ACSL3 ACSL5 ACTA2 ACTB ACTBL2 ACTC1 ACTL6A ACTN1
ACTN4 ADAMTS20 ADAP1 ADD1 ADD3 ADGRV1 ADNP ADRB2 AFG3L2 AGBL1 AGK AGL AGO1 AGO2 AGPAT1 AGPS AGRN AHCY AHNAK AHNAK2 AIFM1 AIFM2 AIMP1 AIMP2 AIP
AJAP1 AKAP1 AKAP8 AKT1 ALB ALDH1B1 ALDH2 ALDH3A2 ALDH7A1 ALDH9A1 ALDOC ALPK3 ALYREF AMPD1 ANK2 ANLN ANP32A ANXA1 ANXA2 ANXA4 ANXA7 AP1B1 AP2A1 AP2B1 AP2M1
AP3S1 AP4B1 APC API5 APOB APOBEC3B AQR ARCN1 ARF1 ARF3 ARF4 ARF5 ARF6 ARFGAP1 ARFGEF2 ARG1 ARHGAP1 ARHGAP8 ARHGEF17 ARHGEF2 ARID4B ARID5B ARL1 ASAH1 ASPH
ATAD1 ATAD3A ATG3 ATG4B ATG7 ATM ATP1A1 ATP1A2 ATP2A2 ATP5F1A ATP5F1B ATP5F1C ATP5F1D ATP5MG ATP5PB ATP5PD ATP5PO ATP6V1D ATXN2L AUH AURKA AURKB AXIN1 AZI2 B3GAT3
BACH1 BAG4 BAHCC1 BAK1 BANF1 BBS9 BCAP31 BCAS2 BCKDHA BCLAF1 BICRA BMP2K BPTF BRD10 BRIX1 BRWD1 BUB1 BUB3 BUD23 BUD31 BYSL BZW1 BZW2 C18orf32 C19orf53
C1QBP C4A C8orf33 CACNA1G CAD CALCOCO2 CALD1 CALML5 CALR CAMK1D CAMK2D CAMK2G CAMKK2 CAMSAP2 CAMSAP3 CANX CAPRIN1 CAPZA1 CAPZB CARM1 CASP9 CAT CAVIN1 CAVIN2 CAVIN3
CBFB CBR1 CBR3 CBS CCAR1 CCDC77 CCDC86 CCDC88C CCM2L CCNT1 CCT2 CCT3 CCT4 CCT5 CCT6A CCT7 CCT8 CD9 CDC14A CDC26 CDC42 CDC42EP1 CDC5L CDH1 CDK1
CDK17 CDK2AP1 CDK3 CDK4 CDK5RAP2 CDK7 CDV3 CELF1 CELF2 CENPV CEP170 CEP55 CFAP410 CFAP91 CFL1 CHAF1B CHCHD1 CHD3 CHD4 CHERP CHLSN CHMP2A CHMP4B CHTF18 CIRBP
CKAP4 CKAP5 CKB CLASP2 CLEC11A CLIC1 CLSTN1 CLTC CLTCL1 CNN2 CNN3 CNOT1 CNOT10 CNOT11 CNOT12 CNOT2 CNOT3 CNOT4 CNOT6L CNOT7 CNOT8 CNOT9 CNP CNTN5 COA6
COL17A1 COL8A1 COLGALT1 COPA COPB1 COPB2 COPE COXFA4 CPSF1 CPSF2 CPSF3 CPSF6 CPSF7 CPT1A CRAT CRKL CROCC CRYBG1 CSDE1 CSE1L CSF1 CSMD2 CSNK1A1 CSNK1D CSNK1E
CSNK2A1 CSTB CSTF1 CSTF2 CSTF3 CTBP1 CTNNA1 CTNNB1 CTNND1 CTPS1 CTR9 CTSA CTSD CUL3 CWF19L1 CYBA CYFIP1 CYP2C8 CYP2U1 CYP4Z2P CYTH1 CYTH2 CYTH3 DACT1 DAP3
DARS1 DARS2 DAZAP1 DBR1 DCD DCTN1 DDB1 DDOST DDR1 DDRGK1 DDX1 DDX17 DDX18 DDX20 DDX21 DDX23 DDX24 DDX27 DDX3X DDX42 DDX46 DDX47 DDX5 DDX50 DDX51
DDX54 DDX55 DDX56 DDX6 DENND3 DENND6B DGAT2L7P DHRS4 DHX15 DHX16 DHX30 DHX57 DHX58 DHX8 DHX9 DIAPH1 DIAPH3 DIP2B DIRAS2 DIS3 DKC1 DLAT DLD DLST DNAAF4
DNAH8 DNAJA1 DNAJB1 DNAJB12 DNAJC10 DNAJC13 DNM1L DNM2 DOK1 DPM1 DPY30 DRG1 DSC1 DSC2 DSG1 DSP DST DSTN DTYMK DUSP15 DUSP23 DUT DYNC1H1 DYNC1I2 DYNC1LI1
DYNC1LI2 DYNC2H1 DYNLL1 DYNLL2 DYNLRB1 E2F1 ECH1 ECI2 ECPAS EEA1 EEF1A1 EEF1A2 EEF1B2 EEF1D EEF1E1 EEF1G EEF2 EFTUD2 EGFR EHD1 EHD4 EHHADH EIF2S1 EIF2S2 EIF2S3
EIF3A EIF3B EIF3C EIF3D EIF3E EIF3F EIF3G EIF3H EIF3I EIF3K EIF3L EIF3M EIF4A1 EIF4B EIF4G1 EIF4G2 EIF4H EIF5A EIF5A2 EIF6 ELAVL1 ELFN1 EMG1 ENKD1 ENO1
ENO2 EP400 EPB41L1 EPB41L2 EPC1 EPCAM EPDR1 EPPK1 EPRS1 ERAP1 ERBIN ERH ERI2 ERP44 ESF1 ESYT1 ETFA ETHE1 ETV3 ETV6 EWSR1 EXOSC1 EXOSC10 EXOSC2 EXOSC4
EXOSC5 EXOSC6 EXOSC9 EZR F13A1 F7 FAF2 FAM110B FAM117B FAM120A FAM91A1 FANCI FANCM FAR1 FAR2 FASN FASTKD1 FASTKD2 FAU FBL FBXO22 FDFT1 FER FERMT3 FGFBP1
FIP1L1 FIS1 FKBP4 FLCN FLG2 FLII FLNA FLNB FMR1 FN1 FNIP1 FNTA FOSL2 FOXC2 FRG1 FRMD6 FRMPD4 FTSJ3 FUBP1 FUBP3 FUS FXR1 FYTTD1 FZD10 FZR1
G3BP1 G3BP2 G6PD GABARAP GABARAPL1 GABARAPL2 GABRR1 GAK GANAB GAPDH GAR1 GART GCN1 GEMIN4 GEMIN5 GFAP GFPT1 GIPC1 GLA GMPPA GNL3 GNPAT GOLGA2 GOLGB1 GPC4
GPC6 GPR158 GPRC5A GRB2 GRHPR GRIA4 GRSF1 GRWD1 GSK3A GSK3B GSN GSTK1 GSTO1 GSTP1 GTF2B GTF2I GTF3C1 GTF3C4 GTPBP10 GVINP1 GYG1 GYS1 H1-0 H1-1 H1-10
H1-2 H1-3 H1-4 H1-5 H2AC4 H2AZ1 H2AZ2 H2BC13 H2BC14 H2BC21 H3-3A H4C6 HACD3 HADH HADHA HADHB HAT1 HCFC2 HDAC1 HDAC6 HDLBP HEBP1 HECW2 HERC1 HEXIM1
HIRA HK1 HLA-A HLA-B HLA-H HLTF HMGB1 HMGB2 HMMR HNF4A HNRNPA0 HNRNPA1 HNRNPA2B1 HNRNPA3 HNRNPAB HNRNPC HNRNPD HNRNPDL HNRNPF HNRNPH1 HNRNPH2 HNRNPH3 HNRNPK HNRNPL HNRNPLL
HNRNPM HNRNPR HNRNPU HNRNPUL1 HNRNPUL2 HOXA10 HOXB5 HP1BP3 HPRT1 HPSE HRNR HSD17B10 HSDL2 HSP90AA1 HSP90AA2P HSP90AB1 HSP90B1 HSPA1B HSPA1L HSPA4 HSPA5 HSPA6 HSPA7 HSPA8 HSPA9
HSPB1 HSPD1 HSPE1 HSPH1 HTATSF1 IARS1 IDS IFI16 IGF2BP1 IGF2BP2 IGF2BP3 IGHG2 IGHM IGKV1-5 IK IKBKE IL16 IL1B ILF2 ILF3 IMMT IMP3 IMPDH2 INSM1 IPO5
IPO7 IQCB1 IQGAP1 IQGAP2 IQGAP3 ITGA6 ITGAL ITGB1 ITGB4 JUN JUP KALRN KANK2 KARS1 KBTBD6 KCNAB1 KCNAB2 KCNG3 KCNH2 KCTD12 KEAP1 KHDRBS1 KHSRP KIAA0319 KIF11
KIF12 KIF20B KIF5B KIFC1 KLB KLF10 KLHL40 KMT2A KPNA2 KPNB1 KRAS KRT1 KRT10 KRT13 KRT14 KRT15 KRT16 KRT17 KRT18 KRT19 KRT2 KRT24 KRT3 KRT4 KRT5
KRT6A KRT6B KRT6C KRT7 KRT71 KRT73 KRT75 KRT76 KRT77 KRT78 KRT8 KRT80 KRT82 KRT9 KTN1 KYAT3 LAD1 LAGE3 LAMB2 LARP1 LARP4 LARP4B LARS1 LBR LBX2
LCN12 LDHA LDHB LETM2 LGALS1 LGALS3 LGALS3BP LGALS4 LGALS7B LGMN LIG3 LIMA1 LIMS1 LIN7C LLGL1 LLGL2 LMNA LONP2 LOX LRP1B LRPPRC LRRC59 LRRFIP2 LSG1 LSM12
LSM14A LSM2 LSM3 LSM4 LSM6 LSM7 LTA4H LUZP1 LYAR LYZ MAGEB10 MAGI1 MAGOH MAP1A MAP1B MAP1S MAP2 MAP2K2 MAP3K1 MAP3K11 MAP3K5 MAP3K7 MAP4 MAP7D1 MAPK1
MAPK14 MAPK8 MARCKS MARCKSL1 MARK1 MARK2 MARK3 MARK4 MARS1 MAST4 MATN4 MATR3 MAX MCF2L2 MCM2 MCM3 MCM4 MCM5 MCTP2 MDH2 MDM2 MDN1 ME2 MED1 MED12L
MELK MET MFHAS1 MGME1 MIB1 MICU1 MIDEAS MIF MLEC MOGS MOV10 MPG MPO MPP2 MRE11 MRGBP MRM1 MRPL11 MRPL12 MRPL14 MRPL40 MRPL48 MRPL9 MRPS11 MRPS14
MRPS16 MRPS18B MRPS18C MRPS2 MRPS23 MRPS27 MRPS28 MRPS31 MRPS34 MRPS35 MRPS7 MRPS9 MRTFA MSH2 MSH6 MSN MTDH MTFMT MTHFD1 MTHFD1L MTREX MTRF1 MUC3A MUC5AC MVP
MX1 MYBBP1A MYC MYH14 MYH2 MYH9 MYL6 MYO18A MYO1D MYO1E NAA15 NAA38 NACA NAIP NAP1L1 NARF NARS2 NAT10 NAV3 NBR1 NCAPD3 NCOA7 NCOR1 NCOR2 NDRG1
NEDD4 NEK9 NELFB NELFE NFIL3 NIF3L1 NIP7 NIPSNAP1 NIPSNAP2 NKRF NME1 NOA1 NOB1 NOC3L NOL8 NOLC1 NOMO2 NONO NOP14 NOP16 NOP2 NOP53 NOP56 NOP9 NPC1L1
NPM1 NPR1 NPTX2 NQO2 NRDC NRF1 NSD2 NSDHL NSF NSMAF NSRP1 NSUN2 NTPCR NUAK1 NUCLEOLIN NUDT1 NUDT16L1 NUDT21 NUDT4 NUFIP2 NUMA1 NUP210 NUP214 NUP88 NUP98
NUSAP1 NXF1 OBSCN OGT ONECUT1 OPHN1 OTUD4 P4HB PA2G4 PABPC1 PABPC4 PABPN1 PADI2 PAICS PALD1 PARP1 PCBD1 PCBP1 PCBP2 PCM1 PCMTD2 PDCD6IP PDCD7 PDHA2 PDHB
PDIA3 PDIA4 PDIA6 PDLIM4 PDPK1 PDS5A PDS5B PDXK PDZD8 PECR PES1 PEX1 PEX10 PEX12 PEX13 PEX14 PEX16 PEX19 PEX2 PEX3 PEX5 PF4 PFDN2 PFKL PFKP
PFN1 PFN2 PGAM1 PGAM2 PGD PGK1 PGM1 PHB1 PHB2 PHF20 PHF3 PHF5A PHF6 PHGDH PHLDB1 PIGK PIGS PIM1 PIMREG PIP PITPNB PITX2 PKM PKN1 PKN2
PKP1 PKP3 PLA2G4A PLEC PLEK PLEK2 PLEKHH1 PLK1 PLLP PLOD1 PLOD2 PLOD3 PLRG1 PLS1 PLS3 PML PNO1 PNPLA6 POF1B POFUT2 POLD1 POLD2 POLD3 POLDIP3 POLG
POLR1A POLR1C POLR1G POLR2A POLR2B POLR2C POLR2D POLR2E POLR2H POLR2I POLR3A POLR3C POP1 POP4 POTEE PPA1 PPA2 PPIA PPIG PPIH PPIL4 PPIP5K2 PPL PPP1CA PPP1CC
PPP1R10 PPP2CA PPP2R1A PPP2R2B PPP2R3B PRDX1 PRDX2 PRDX3 PRDX4 PRDX6 PREX2 PRG4 PRH2 PRKAA1 PRKAA2 PRKAB1 PRKAB2 PRKACA PRKAG1 PRKAG2 PRKAR1B PRKCA PRKCD PRKCI PRKCSH
PRKCZ PRKDC PRMT1 PRMT5 PRPF19 PRPF3 PRPF31 PRPF38B PRPF39 PRPF4 PRPF6 PRPF8 PRPH PRR11 PRRC2A PRRC2C PSMA2 PSMA3 PSMA4 PSMA6 PSMA7 PSMB1 PSMB2 PSMB4 PSMB5
PSMC1 PSMC2 PSMC3 PSMC4 PSMC5 PSMC6 PSMD1 PSMD11 PSMD12 PSMD13 PSMD2 PSMD3 PSMD4 PSME3 PSPC1 PTBP1 PTBP2 PTBP3 PTCD3 PTGES2 PTK2B PTPN9 PTRH2 PUF60 PUM1
PUS1 PUS7 PUS7L PWP1 PYCR2 PYCR3 QARS QPCT QPCTL RAB11A RAB11FIP5 RAB15 RAB1A RAB33B RAB39A RAB3GAP2 RAB6A RAB7A RABL6 RAC2 RACK1 RAD50 RAG1 RALA RALB
RALGAPA1 RALY RAN RANBP1 RANBP2 RANBP6 RANGAP1 RARS1 RARS2 RASAL3 RAVER1 RB1CC1 RBBP4 RBBP6 RBBP7 RBFA RBFOX2 RBM10 RBM12 RBM14 RBM15 RBM17 RBM19 RBM22 RBM26
RBM27 RBM28 RBM3 RBM34 RBM39 RBM4 RBM42 RBMS1 RBMX RBMXL2 RC3H1 RC3H2 RCBTB1 RCC2 RCN2 RDX RECQL RELB REPS1 RFC1 RFC2 RFC3 RFC4 RFC5 RFX7
RHEB RIMS2 RNMT RNPC3 RO60 RPF2 RPL10 RPL10A RPL10L RPL11 RPL12 RPL13 RPL13A RPL14 RPL15 RPL17 RPL18 RPL18A RPL19 RPL21 RPL22 RPL23 RPL23A RPL24 RPL26
RPL26L1 RPL27 RPL27A RPL28 RPL3 RPL30 RPL31 RPL32 RPL35 RPL35A RPL36 RPL36A RPL37 RPL37A RPL38 RPL4 RPL5 RPL6 RPL7 RPL7A RPL7L1 RPL8 RPLP0 RPLP1 RPLP2
RPN1 RPN2 RPP30 RPP38 RPRD2 RPS10 RPS11 RPS12 RPS13 RPS14 RPS15 RPS15A RPS16 RPS17 RPS18 RPS19 RPS2 RPS20 RPS21 RPS23 RPS24 RPS25 RPS26 RPS27 RPS27L
RPS28 RPS29 RPS3 RPS3A RPS4X RPS5 RPS6 RPS6KA1 RPS6KA3 RPS6KA4 RPS6KA6 RPS7 RPS8 RPS9 RPSA RPTN RRAS RRBP1 RRM1 RRP1 RRP12 RRP1B RRP36 RRS1 RSL1D1
RTCA RTCB RTRAF RUNX1 RUNX2 RUVBL1 RUVBL2 S100A10 S100A11 S100A16 S100A8 S100A9 SACK1D SACK1H SACS SAFB2 SAMD9L SAMHD1 SAR1A SARNP SARS1 SART1 SBNO2 SCAF11 SCCPDH
SCN3A SCP2 SDF4 SDHA SDHB SEC11C SEC22B SEC23A SEC23B SEC24A SEC24B SEC24C SEPTIN11 SEPTIN2 SEPTIN7 SEPTIN9 SERBP1 SERPINB12 SERPINB13 SERPINB2 SERPINB3 SERPINB4 SERPINH1 SETX SF3A1
SF3A2 SF3A3 SF3B1 SF3B2 SF3B3 SF3B4 SF3B5 SFN SFPQ SFXN1 SGO2 SGPL1 SH3RF1 SHANK2 SHE SHMT2 SIK2 SIK3 SIPA1L3 SLC1A3 SLC1A5 SLC25A1 SLC25A10 SLC25A24 SLC25A3
SLC25A5 SLC25A6 SLC3A2 SLIRP SLK SLTM SMARCA4 SMARCA5 SMARCAL1 SMARCB1 SMARCC1 SMC2 SMC4 SMC6 SMTN SMYD4 SNAPIN SNCA SND1 SNRNP200 SNRNP40 SNRNP48 SNRNP70 SNRPA SNRPA1
SNRPB SNRPB2 SNRPC SNRPD1 SNRPD2 SNRPD3 SNRPE SNRPF SNRPG SNU13 SNX19 SNX5 SOX15 SPATA31H1 SPATS2L SPR SPTAN1 SPTBN1 SQOR SQSTM1 SREK1 SRP14 SRP54 SRP72 SRP9
SRPK1 SRPRA SRPRB SRRM1 SRRM2 SRRT SRSF1 SRSF10 SRSF11 SRSF2 SRSF3 SRSF4 SRSF5 SRSF6 SRSF7 SSB SSBP1 SSR4 SSRP1 ST6GALNAC6 STARD10 STAU1 STBD1 STIP1 STK10
STK3 STK33 STK4 STOML2 STRAP STXBP5 SUB1 SUCLG1 SUCLG2 SUGP2 SUMO2 SUPT16H SUPT4H1 SUPT5H SURF4 SYK SYMPK SYNCRIP SYNE1 TAF15 TAF2 TAGLN2 TANK TARDBP TARS1
TBC1D15 TBC1D2B TBC1D4 TBK1 TBKBP1 TBL2 TCF20 TCP1 TCP11L1 TDG TDRD5 TECR TEFM TENM2 TENM3 TENT4A TEX10 TEX15 TEX2 TF TFAM TFB2M TFG TFRC TGM1
TGM3 THBS1 THOC2 THOC6 THRAP3 TIA1 TIAL1 TIMM50 TJP1 TLN1 TMED10 TMED2 TMED9 TMEM109 TMEM131L TMEM160 TMEM214 TMEM33 TMOD2 TMOD3 TMPO TMPRSS11A TMTC2 TNFRSF18 TNIK
TNK1 TNK2 TNPO1 TNR TNRC6B TNS2 TOP1 TOX4 TP53 TP53BP1 TPD52 TPD52L2 TPH1 TPI1 TPM3 TPP1 TPR TRA2A TRABD2A TRAK1 TRAP1 TRIM21 TRIM25 TRIM28 TRIM29
TRIM33 TRMT112 TRMT2A TRMT6 TRMT61A TRPM1 TRRAP TSLIG3A TSLIG3B TSPAN8 TSR1 TSR2 TTC1 TTC39B TTN TUBA1A TUBA1B TUBA1C TUBA4A TUBB TUBB1 TUBB2A TUBB2B TUBB3 TUBB4A
TUBB4B TUBB6 TUBB8 TUBG2 TUFM TXN TYSND1 U2AF1 U2AF2 U2SURP UBA1 UBA5 UBA52 UBAP2L UBC UBE2N UBTF UCK2 UFC1 UFL1 UFM1 UHRF1 ULK3 UNC45A UNC80
UPF1 UQCRFS1 USP10 USP36 USP39 USP48 USP7 UTP14A UTP3 UTRN VAMP2 VCP VDAC2 VIM VIPAS39 VPS33B VPS51 VSNL1 VTA1 VTN WBP2 WDFY3 WDR11 WDR45B WDR77
WIPF1 XAB2 XIRP1 XKRX XPC XPO1 XPO7 XRCC5 XRCC6 XRN2 XYLT1 YAE1 YAF2 YARS2 YBEY YBX1 YBX3 YTHDC2 YTHDF2 YTHDF3 YWHAB YWHAE YWHAG YWHAH YWHAQ
YWHAZ ZBTB18 ZBTB40 ZC3H11A ZC3H15 ZC3H18 ZC3H4 ZC3H7B ZC3HAV1 ZC3HAV1L ZCCHC3 ZCCHC8 ZFHX3 ZFP91 ZFR ZMAT5 ZNF106 ZNF326 ZNF354B ZNF510 ZNF541 ZNF586 ZNF703 ZNF740 ZNF787
ZZEF1
